Organism: Gallus gallus
Source: miEAA, miRBase Seed family mature

microRNAs (2):
- gga-miR-148b-3p
- gga-miR-148a-3p

microRNA set: CAGUGCA
